Set: BIOCARTA_PS1_PATHWAY
Species: Mus musculus
Database: MSigDB 2026.2.Mm, BioCarta pathways
Description: Presenilin action in Notch and Wnt signaling. Presenilin-1 (PS1) is associated with gamma secretase activity that cleaves amyloid precursor protein (APP) and is implicated in Alzheimer's disease. Presenilin-1 is also a component in gamma-secretase activity involved in signaling by the transmembrane protein Notch. Active gamma secretase requires PS-1 N-terminal fragment and a C-terminal fragment and is unique in catalyzing proteolysis within the transmembrane region of proteins. Other proteins such as nicastrin may also be components of the gamma-secretase. Binding of the ligand Delta by Notch appears to trigger two proteolytic cleavages of Notch. The first step cleaves an extracellular domain and is catalyzed by a metalloprotease termed alpha-secretase or TACE. The second cleavage step appears to occur within the transmembrane domain of Notch, and releases a Notch intracellular doman (NICD). Once released, NICD moves into the nucleus where it is involved in transcriptional regulation through CSL family transcription factors (CBF1, Su(H), Lag-1) or other transcriptional regulators such as LEF-1. Presenilin is also involved in the Wnt/frizzled signaling pathway through beta-catenin. Beta-catenin is a cytoskeletal component that enters the nucleus to act as a transcriptional cofactor. Binding of WNT to Frizzled causes disheveled (DSH) to inhibit Glycogen synthase kinase 3 beta (GSK-3b) activity. Phosphorylation of Beta-catenin induces the ubiquitination and proteolytic degradation of beta-catenin by the proteasome. Non-phosphorylated beta-catenin is stable and enters the nucleus to regulate transcription with TCF. The beta-catenin/TCF complex activates genes that promote cellular survival, proliferation and differentiation during development. Presenilin stimulates beta-catenin turnover, reducing its transcriptional activation.

Members (14):
Axin1, Dll1, Notch1, Adam17, Ctnnb1, Rbpj, Hnf1a, Wnt1, Dvl1, Psen1, Fzd1, Btrc, Apc, Gsk3b
